# constitutive secretory pathway (GO:0045054)

Organism: Homo sapiens
Source: miEAA, GO Annotations indirect mature

microRNAs (202):
hsa-let-7b-5p, hsa-miR-106b-5p, hsa-miR-1233-5p, hsa-miR-1237-5p, hsa-miR-1249-5p, hsa-miR-1252-3p, hsa-miR-1253, hsa-miR-1260b, hsa-miR-1264, hsa-miR-1272, hsa-miR-1273h-5p, hsa-miR-128-3p, hsa-miR-1286, hsa-miR-1303, hsa-miR-1306-5p, hsa-miR-130b-5p, hsa-miR-132-5p, hsa-miR-1321, hsa-miR-1343-5p, hsa-miR-139-3p, hsa-miR-146a-3p, hsa-miR-146a-5p, hsa-miR-146b-5p, hsa-miR-149-3p, hsa-miR-155-5p,
hsa-miR-17-5p, hsa-miR-1827, hsa-miR-1908-5p, hsa-miR-1913, hsa-miR-20a-5p, hsa-miR-20b-5p, hsa-miR-2117, hsa-miR-216a-3p, hsa-miR-216b-3p, hsa-miR-217-5p, hsa-miR-2278, hsa-miR-25-5p, hsa-miR-2682-5p, hsa-miR-26b-5p, hsa-miR-27a-3p, hsa-miR-27b-3p, hsa-miR-28-5p, hsa-miR-30b-3p, hsa-miR-3125, hsa-miR-3139, hsa-miR-3143, hsa-miR-3150a-3p, hsa-miR-3153, hsa-miR-3175, hsa-miR-3178,
hsa-miR-3180, hsa-miR-3180-3p, hsa-miR-3180-5p, hsa-miR-3191-3p, hsa-miR-3192-3p, hsa-miR-3196, hsa-miR-3202, hsa-miR-324-3p, hsa-miR-34a-5p, hsa-miR-34b-5p, hsa-miR-34c-5p, hsa-miR-3646, hsa-miR-3658, hsa-miR-365a-3p, hsa-miR-3681-3p, hsa-miR-3689a-3p, hsa-miR-3689b-3p, hsa-miR-3689c, hsa-miR-3714, hsa-miR-3916, hsa-miR-3940-3p, hsa-miR-4270, hsa-miR-4273, hsa-miR-4418, hsa-miR-4432,
hsa-miR-4434, hsa-miR-4441, hsa-miR-4485-5p, hsa-miR-4488, hsa-miR-449a, hsa-miR-449b-5p, hsa-miR-449c-5p, hsa-miR-4510, hsa-miR-4516, hsa-miR-4522, hsa-miR-4524a-3p, hsa-miR-4524b-3p, hsa-miR-4533, hsa-miR-455-3p, hsa-miR-4633-3p, hsa-miR-4635, hsa-miR-4668-5p, hsa-miR-4697-5p, hsa-miR-4713-5p, hsa-miR-4714-5p, hsa-miR-4716-3p, hsa-miR-4722-5p, hsa-miR-4728-5p, hsa-miR-4729, hsa-miR-4739,
hsa-miR-4756-5p, hsa-miR-4762-3p, hsa-miR-4763-5p, hsa-miR-4767, hsa-miR-4779, hsa-miR-4786-3p, hsa-miR-488-3p, hsa-miR-490-3p, hsa-miR-490-5p, hsa-miR-509-3-5p, hsa-miR-509-5p, hsa-miR-5197-3p, hsa-miR-519d-3p, hsa-miR-520a-5p, hsa-miR-525-5p, hsa-miR-543, hsa-miR-548au-3p, hsa-miR-548b-3p, hsa-miR-548u, hsa-miR-5584-5p, hsa-miR-5586-3p, hsa-miR-568, hsa-miR-5681a, hsa-miR-5692a, hsa-miR-5696,
hsa-miR-5703, hsa-miR-580-5p, hsa-miR-589-5p, hsa-miR-605-3p, hsa-miR-6077, hsa-miR-6127, hsa-miR-6129, hsa-miR-6130, hsa-miR-6133, hsa-miR-615-5p, hsa-miR-629-3p, hsa-miR-649, hsa-miR-6499-3p, hsa-miR-6500-5p, hsa-miR-6510-5p, hsa-miR-6515-5p, hsa-miR-6516-5p, hsa-miR-658, hsa-miR-663a, hsa-miR-6730-5p, hsa-miR-6731-5p, hsa-miR-6733-5p, hsa-miR-6739-5p, hsa-miR-6754-5p, hsa-miR-6756-5p,
hsa-miR-6758-3p, hsa-miR-6760-5p, hsa-miR-6763-5p, hsa-miR-6766-5p, hsa-miR-6778-5p, hsa-miR-6779-5p, hsa-miR-6780a-5p, hsa-miR-6783-5p, hsa-miR-6785-5p, hsa-miR-6787-5p, hsa-miR-6794-5p, hsa-miR-6795-5p, hsa-miR-6797-5p, hsa-miR-6799-5p, hsa-miR-6804-5p, hsa-miR-6807-3p, hsa-miR-6807-5p, hsa-miR-6815-3p, hsa-miR-6816-5p, hsa-miR-6821-5p, hsa-miR-6825-5p, hsa-miR-6832-3p, hsa-miR-6847-5p, hsa-miR-6859-5p, hsa-miR-6866-5p,
hsa-miR-6867-3p, hsa-miR-6869-5p, hsa-miR-6877-5p, hsa-miR-6878-5p, hsa-miR-6883-5p, hsa-miR-6887-5p, hsa-miR-7-1-3p, hsa-miR-7-5p, hsa-miR-708-5p, hsa-miR-7106-5p, hsa-miR-7153-5p, hsa-miR-7154-3p, hsa-miR-7156-5p, hsa-miR-7161-5p, hsa-miR-765, hsa-miR-7843-3p, hsa-miR-7845-5p, hsa-miR-7856-5p, hsa-miR-8085, hsa-miR-873-5p, hsa-miR-877-3p, hsa-miR-877-5p, hsa-miR-92a-3p, hsa-miR-92b-5p, hsa-miR-93-5p,
hsa-miR-939-5p, hsa-miR-9500
